# TIM22 mitochondrial import inner membrane insertion complex

Organism: Canis lupus familiaris
Source: Gene Ontology annotations
Aspect: cellular component
Evidence codes: IBA biological aspect of ancestor; IEA electronic annotation

A multi-subunit complex embedded in the mitochondrial inner membrane that mediates the inner membrane insertion of multi-transmembrane spanning proteins that contain internal targeting elements. In yeast cells, TIM22 is a 300-kDa complex, consisting of four membrane integral subunits, Tim22, Tim54, Tim18 and Sdh3, and a peripheral chaperone complex consisting of the small TIM proteins, Tim9-Tim10-Tim12.

Genes annotated directly (6):
- AGK (acylglycerol kinase): part of, IBA; IEA
- TIMM10 (translocase of inner mitochondrial membrane 10): part of, IBA; IEA
- TIMM10B (translocase of inner mitochondrial membrane 10B): part of, IEA
- TIMM22 (translocase of inner mitochondrial membrane 22): part of, IEA; IBA
- TIMM29 (translocase of inner mitochondrial membrane 29): part of, IEA; IBA
- TIMM9 (translocase of inner mitochondrial membrane 9): part of, IEA

Identifier: GO:0042721
Synonyms: mitochondrial inner membrane protein insertion complex; Tim22 complex
Parent terms: is a inner mitochondrial membrane protein complex
